Disease: retinitis pigmentosa 61
Species: Homo sapiens
Database: Alliance of Genome Resources disease annotations
Description: A retinitis pigmentosa that has material basis in mutation in the CLRN1 gene on chromosome 3q25.
Identifier: DOID:0110373
Synonyms: RP61
Parent terms: is a retinitis pigmentosa
Evidence codes: IAGP association of genotype and phenotype

Associated genes (1):
- CLRN1 (clarin 1): implicated, IAGP
